Organism: Homo sapiens
Source: ChEA3 tissue library, lung
Content: genes co-expressed with the factor in samples of this tissue

Co-expressed genes (300):
BNIP3L, PXK, PDK3, SHOC2, RAB31, RP11-463H24.1, SNX3, VAMP4, EIF4A1P4, RP11-440E5.1, JAM3, TARS3, OR5M2P, SH3BGRL, AC013404.1, ZNF840P, DAB2, RP1-276J11.2, MTFR1L, GRAMD4P4, RP11-1113L8.6, RP11-669B18.1, CYP4F9P, RPL5P26, HK1,
ARHGAP6, PDGFC, TRAJ35, SMIM3, OR55B1P, ATP5MGP7, RP11-377K22.2, AC012671.2, OR7E100P, TOMM22P1, MADCAM1, RP11-366L18.1, AC007389.2, ARMCX3, RP11-420K14.2, ST3GAL6, AC083855.5, RPL34P29, LAPTM4BP2, MTCO3P27, CTB-70D19.1, ATP1B3P1, RP11-113D6.3, RNF11, TM6SF1,
UBE2F, RP11-319C21.1, MITF, DOK6, RP4-756H11.5, RPS20P1, RP1-128O3.6, CTA-326K9.1, ZBTB34, RPS3AP2, PEBP1P1, RPS12P5, RIOK3, ANTXR2, EIF4A1P3, MTND2P18, MPP1, RP11-254A17.1, RP3-399J4.2, PLEKHO1, TOMM20P4, ARLN, UBE2J1, BTK, RP11-430H12.2,
EXOC5P1, RP11-1O7.1, MKRN1, ADIPOR1, OR51F2, RP11-439A17.5, SERPINI1, EIF4A1P2, RPL31P7, CDY22P, RPL14P3, MTPN, RPL12P19, YWHAH, IGHVII-23-1, KRT42P, RPL12P37, TSPAN9, VPS26C, SDC2, RP11-550F7.1, MOB1B, OSTF1, AMPH, AFM,
RPL32P26, RP11-14I17.1, LIMS1, RP11-452J6.2, RP11-104C4.6, OAZ1, OR51K1P, RP11-927P21.7, OR7E10P, CNST, CPED1, ATL1, TANGO2, SNN, TBPL1, LOXL3, FGD5P1, AP1S2, LST1, TRAK2, OR4C2P, MFSD1, OR7E117P, GGTA1P, TMEM140,
GS1-165B14.2, CCNY, AC007016.3, GRK4, RPL7AP73, LAYN, RPL31P1, CYB5R1, RPL12P13, NCOA4, MTRNR2L7, RP11-963H1.1, PTGS1, MEIS1, C2orf78, CPQ, CMKLR2, P2RX1, ARL15, N4BP2L1, TERF2IP, GPX1, SSBP3, GABARAPL2, CCNG1,
C16orf82, PSTPIP2, RARS2, CCDC28A, SNRPN, GUCY1B1, FERMT3, YPEL5, ALOX12, DYNLT3, MTRNR2L5, TMEM91, CDH20, BTN2A2, CDKN2D, TSPAN33, RAB4A, SLAIN2, STK40, STX11, SEC14L5, RP11-19G24.1, SKAP2, BEX4, SLC18A2,
KLHDC8B, KIF2A, CLEC12A, MFSD2B, UIMC1, MTRNR2L4, FTH1P20, FCER1G, OXTR, RPSAP43, EEF1DP3, TPT1P4, OST4, PIP4P2, ILK, INKA1, MTURN, RHBDD1, P2RY12, AC007906.1, RPS2P46, GMPR, MED12L, MARCHF2, TMEM50A,
RP11-336N8.3, GNA13, EHD3, CATSPER1, SNRPCP14, RP11-220I1.4, DACT1, XKR6, CETP, RP11-1180F24.1, RP11-522B15.1, EXOC5, DOK1, MORC1, ZNF542P, CTD-2194F4.2, SNAP23, CNPY3, SPARC, LLNLR-285B5.1, PADI4, RPL21P2, MED15P9, ITGA2B, RP11-578F21.9,
SLC9A9, CMTM6, DAPP1, TZMP1, DYTN, PRKG1, PTP4A2P2, ANK1, DNAJB6, ARHGAP18, VAMP7, SNAP29, CD99, CPNE5, CMTM5, HMGB1P13, CTSA, AKAP19, AK3, SCP2, RPL31P35, MINDY1, SELP, RIT1, CRYL1,
XPNPEP1, CKLF-CMTM1, EEF1A1P1, GNAZ, ACCSL, FKBP1B, RGS10, GFRA1, BLTP3B, ASB8, CXCR2P1, MPIG6B, CA2, RPS4XP2, SNCA, CLCN4, SH2B3, TBXA2R, ZNF271P, AC007279.2, ELFN1, GLYATL1P2, BANK1, RGS6, DDX11L2,
ISCU, AC105399.2, RGS18, SH3GLB1, RAB32, FES, RP3-370M22.8, M1AP, CLEC1B, ANKRD55, CDIP1, EEF1A1P42, PTCRA, FAXDC2, RFLNB, AQP10, RAB11A, SVIP, PRKAR2B, RAB8A, PVALB, PHTF1, SERTAD2, CTD-2301A4.1, NAT8B

Transcription factor: PBX3 (PBX homeobox 3)
